# A2058

Organism: Homo sapiens
Source: Harmonizome dataset CCLE Cell Line Gene Expression Profiles
Set type: cell line
Association: gene-cell line associations by differential expression of gene across cell lines
Measurement: gene expression by microarray

Human skin melanoma cell line, established from a 43 years adult caucasian male. (BRENDA Tissue and Enzyme Source Ontology, BTO_0002975)

High expression (161):
ZNF333, AGPAT1, CDK2AP1, BAIAP2L2, TRIM62, TOR1AIP2, CDKN1C, PFN1, THBS2, MRGPRX3, EPB41L3, YWHAE, EIF5A, CHAMP1, IQGAP3, PHF10, SHISA2, PRKAR1A, PBX2, SLC18A1, ABCF1, TBC1D4, SEMA6B, MOCOS, WDR46,
MOXD1, HOXA3, CDK2, TGFA, TNFRSF19, SUFU, TOR1AIP1, LSAMP, EYA1, PDE3A, LINC00326, ERO1B, DAXX, IGF2BP2, ART3, CNP, FGFRL1, CBX8, SOX10, SLC26A2, ARHGEF11, PEX6, CREM, CHST6, MCAM,
PFDN6, PPT2, SLITRK2, ZBTB9, LINC00327, UBE2M, CTLA4, MYBBP1A, MGC16025, SNCA, G3BP1, SLC25A15, TAF1C, SEMA3B, CTNNB1, ZC3HAV1L, ATN1, SAAL1, RAP2A, PDE7B, IRF2BP1, ANKRD28, SCO1, LINC02915, MPZ,
NR2E1, GLI4, ABHD17C, DNAJB6, DAAM2, C5orf22, FAM124A, PDE8B, DYNLT3, USP53, HSPA8, LOC644794, TMX4, GPAA1, H1-9P, ACTB, BFAR, TPST1, MMP8, MOK, BECN1, COA6, SDC3, TTYH1, SF3B4,
SAFB2, PLOD1, CEMIP2, HSP90AA1, TAF6, MOSMO, RCAN1, NNT, EWSAT1, RASIP1, PLA2G1B, NCSTN, EGLN1, YWHAZ, PLK1, CDH19, MMP1, KHDRBS3, STATH, RHOJ, PLOD3, ARPC4, PIEZO2, NKIRAS2, SCARA5,
AADAT, EEF1E1, COL19A1, SNRPB2, UBAP2L, SPINDOC, ADIPOR1, C1QTNF3, ANKFN1, EPHA3, SPRED1, OLIG1, EN2, ARHGAP5, PSME3, PYROXD2, VMA21, CENPB, CSGALNACT1, B3GAT3, CD200, C6orf58, LRAT, ZSWIM8, TSC2,
CLASP1, OAF, PDE4B, SLC39A6, FAM20B, MYBPC1, TSR1, NCKAP5L, RSAD1, S100A1, RAB12

Low expression (489):
DNASE1, ADAMTS13, LOC441025, GPBAR1, PFKFB1, EZHIP, CDK15, OVOL3, TRPV3, LINC00163, PATL2, PCDHGA10, C21orf91-OT1, WDR64, TRPM6, FGF3, BTNL2, LINC00574, CHRM5, CYP4B1, COX6B2, TRAPPC5, ARSF, NEK9, TAC3,
COL4A3, PRG3, STPG4, GRAMD2A, ZNF564, NPB, IKZF1, SLC4A5, FGF19, MC4R, HBD, TMOD4, SPMIP6, SRMS, SLC30A3, SLC12A3, CEACAM5, USH1C, RHAG, MLH3, RIIAD1, ABCC6, CLEC4F, CLRN1, LOC643201,
SLC29A3, AGXT2, LOC100506526, PPP1R14D, PTCH2, LRIG2, SERPINB12, ODAD3, CIB3, HK3, PCBP1-AS1, FLJ39080, SMAD5-AS1, ZIM2, TMEM37, ZNF101, ZNF417, POU5F2, LOC100506405, KRTAP8-1, DIPK2B, CCDC54, DSC1, OR3A1, OR8D1,
TMEM151B, GP2, FER1L6-AS1, CASKIN1, APLNR, PABPC1L2B, GALR3, LOXL4, WNK3, PTH2, NKX3-1, DSG3, SFRP2, SRL, ZNF710, LHX3, ZNF627, LCT, AK8, CXorf58, LOC401442, FOXH1, WNT4, OR10J1, BTLA,
TTLL10, SERPINB4, GNMT, TRBV10-2, MCF2, CCDC186, GPX4, ARMCX4, CNPY1, SLC6A19, CAPN13, PET100, WSCD1, MMP19, SPINK4, SLC19A3, RIMS3, FGF16, LINC00261, SLC6A17, POM121L12, ZNF561, HPSE2, LOC100507250, NPPB,
NUDT10, CD200R1, KLLN, MAP3K9, IMPG2, GSTA1, VWA5B1, SLC6A14, NLRP2, MID2, FGF14, TUBB1, BCAR4, TMEM119, RSPH4A, RPGRIP1, TMEM121B, DEFB126, KLHDC7B, ENTREP2, C1orf50, APOBEC3D, HABP2, LRRC15, MMP24,
LINC00161, C7orf33, TRBV7-3, OR4D1, SMCO3, ADH1B, RPL10, TPH2, CEACAM4, CD300LB, FZD10, LYNX1, RSPH9, RIT2, PRSS3, LUZP4, ZNF19, ZNF823, LMNTD1, PHLDB3, C8B, CHRNB3, IGLV7-43, LOC653160, ADORA3,
ALOX15B, EIF2AK3, CRB2, SLA, C3orf22, MBD2, TRAJ41, SPATA46, CAV3, C19orf25, RAB25, TMEM52, ZNF555, CELA3B, LINC00445, SLC25A48, SLCO2B1, SEC14L5, ACAN, SCNN1B, SH3BGR, LINC00112, PPP4R1L, CD1C, ARMH4,
CHRM1, GPRIN2, ADGRF4, KEL, KCNS2, TCL1A, GPRC6A, DNAH6, ASB16, CFAP74, PRF1, TMEM270, TPTE, SLIRP-OT1, FSHB, GH1, TP53I11, PIK3IP1, ADAMTS14, SLC6A12, FAM170A, GRM3, IGFL2, GCKR, GJB4,
LOC100507391, SIGLEC10, PI3, FAM131B, VIPR1, NRAP, EFCAB5, RESF1, LTF, ITIH4, NPR3, SLC1A3, ODF1, SMC1B, REG3A, ZNF396, CCDC85C, RNF103, TH, ANKHD1, CYP2B7P, LOC729173, SAG, MFSD6L, HCG4,
FCN3, INPP5D, STOML3, AXDND1, HSF5, SERPINI2, S1PR3, FAS-AS1, CXCR1, ZNF449, ASPRV1, ZNF541, RNF39, AVPR1A, EVI5L, USH1G, RLN2, RALYL, CASZ1, RARB, POU2F3, RSBN1L, FOXN4, CDC42BPG, OR10A5,
SLC7A14, TMEM163, MYRF-AS1, CACNG3, MAGI1, LRRC18, FBXL12, MKNK2, TDH, ETV7, CPNE4, LOC100506470, RGS8, ATP1A1-AS1, TMEM266, VN1R1, MCEMP1, NEK8, MAPT, RSPH1, ADAMTSL3, POU2AF2, ADH6, CAMK2B, DENND2C,
OR1I1, SVEP1, PKLR, GDF10, CACNA2D1, P2RY2, AQP8, TMEM60, TWIST2, CD6, ILDR1, SRRM4, PTGS1, OFCC1, PADI1, KCNN3, TSHR, CABP5, ZNF44, DOHH, SWSAP1, LAIR1, AQP4-AS1, RASSF9, PADI2,
PLA2G2D, SCARNA17, DBH-AS1, TEKT2, DRC1, PROM2, LOC143188, ELFN2, ATF3, LOC728743, CIDEA, GP5, CST7, SLC2A5, PRSS30P, CKM, GPR32, SGMS1, ZNF562, CHAT, S100A12, KLRD1, SYT13, NDUFS7, P2RX2,
ENHO, CIMIP2C, SYN2, GPR173, CCL26, HRC, ALS2CL, HS3ST5, ACOXL, ZNF491, CSNK1G2, HIPK4, AMN, KCNQ2, LOC100130815, TMEM8B, GRK3, TEDDM1, D21S2088E, LINC00471, ZFP90, FLJ22184, CACNG4, TMC4, PSORS1C2,
WFIKKN2, TMEM207, ITIH3, C3orf49, ENDOU, CPPED1, PLA2G12B, RNF183, PCDHAC1, EPS8L3, FLJ30679, NKAPP1, HEPACAM2, GUCA1B, MMP10, ASIC5, PPAN, BTNL9, VSNL1, MEDAG, MSLN, DSCAML1, NOS1, MYL4, PRDM11,
SUSD3, ABCC8, LCK, LOC285889, FNDC9, MDGA1, MTHFR, ALX4, CNTNAP4, CRBN, PADI3, SPRR1B, MIR7-3HG, KRTAP1-5, NPFFR1, CPA6, ZNF48, LOC100507530, LPAR5, CYP3A43, EDN2, KIAA1671, LGALS14, FOXP1-IT1, KRTAP7-1,
KPLCE, ACRBP, CSRP3, MS4A15, CYP2C9, APBB1IP, HIGD1B, KCNK6, CD19, CCT6B, ADCYAP1R1, RPH3AL, H4C1, LINC00051, P2RY8, TSHZ2, C5orf46, TPSAB1, CHRD, MAB21L3, ATP7B, GPR63, LOC100506374, IL21R, ZNF347,
MCHR1, CTSW, FCN1, SNX12, A4GNT, RRAGB, SMCO4, OR52A1, FPR2, RSPH14, ASCL1, PDIA2, EVPL, LINC00304, KLK7, KCNA4, CLEC1B, DLL1, MIR9-1HG, PHYHD1, ALK, RADIL, NOXO1, EPX, DYSF,
DUSP11, CREB3L1, SPEM2, UPK1A, LOC149373, TTC21A, DNAAF10, LOC100130950, H3C8, KCTD16, MOGAT1, LOC100652911, AP3D1, DIO2
